Gene list: DSG4
Species: Homo sapiens
Database: Enrichr library BioPlex 2017
Set type: proteins that physically interact with the named protein or belong to its complex
Resource: http://bioplex.hms.harvard.edu/

Genes (35):
- OAZ3 (ornithine decarboxylase antizyme 3)
- APIP (APAF1 interacting protein)
- OR51E2 (olfactory receptor family 51 subfamily E member 2)
- ST6GALNAC3 (ST6 N-acetylgalactosaminide alpha-2,6-sialyltransferase 3)
- POPDC2 (popeye domain cAMP effector 2)
- FBXL4 (F-box and leucine rich repeat protein 4)
- VTI1B (vesicle transport through interaction with t-SNAREs 1B)
- COASY (Coenzyme A synthase)
- LACC1 (laccase domain multifunctional purine nucleosidase 1)
- REEP2 (receptor accessory protein 2)
- TEX35 (testis expressed 35)
- IL31RA (interleukin 31 receptor A)
- PMM1 (phosphomannomutase 1)
- MRPL38 (mitochondrial ribosomal protein L38)
- PYHIN1 (pyrin and HIN domain family member 1)
- LPCAT4 (lysophosphatidylcholine acyltransferase 4)
- TFG (trafficking from ER to golgi regulator)
- SYT16 (synaptotagmin 16)
- CFAP210 (cilia and flagella associated protein 210)
- SGO2 (shugoshin 2)
- B3GALNT1 (beta-1,3-N-acetylgalactosaminyltransferase 1 (Globoside blood group))
- RAB11B (RAB11B, member RAS oncogene family)
- NSMAF (neutral sphingomyelinase activation associated factor)
- GSC (goosecoid homeobox)
- MAS1 (MAS1 proto-oncogene, G protein-coupled receptor)
- KIF3A (kinesin family member 3A)
- ZMAT4 (zinc finger matrin-type 4)
- SLC22A9 (solute carrier family 22 member 9)
- CPLX3 (complexin 3)
- FOXP2 (forkhead box P2)
- RASGRP4 (RAS guanyl releasing protein 4)
- RPN2 (ribophorin II)
- SMAD9 (SMAD family member 9)
- SETDB2 (SET domain bifurcated histone lysine methyltransferase 2)
- SMARCD1 (SWI/SNF related BAF chromatin remodeling complex subunit D1)
